Organism: Homo sapiens
Source: Enrichr library huMAP
Set type: proteins that physically interact with the named protein or belong to its complex
Resource: http://proteincomplexes.org/

Genes (32):
AATF, CCDC137, CHERP, DDX18, DDX27, DHX30, FTSJ3, GLYR1, GNL2, GNL3, GTPBP4, GZF1, HP1BP3, KRI1, KRR1, LTV1, LYAR, NOP53, POP1, PRDM15, RPL15, RPS13, RPS17, RPS24, RPS5,
RRP12, RRS1, SRP68, SRP72, TOE1, TSR1, ZCRB1

Gene list: UTP23
